Organism: Homo sapiens
Source: Harmonizome dataset GO Biological Process Annotations
Set type: biological process
Association: gene-biological process associations from curated gene annotations
Measurement: association by literature curation

Genes (11):
- ATP7A (ATPase copper transporting alpha)
- CCS (copper chaperone for superoxide dismutase)
- FANCC (FA complementation group C)
- MPO (myeloperoxidase)
- MT3 (metallothionein 3)
- NQO1 (NAD(P)H quinone dehydrogenase 1)
- PRDX1 (peroxiredoxin 1)
- PRDX2 (peroxiredoxin 2)
- SOD1 (superoxide dismutase 1)
- SOD2 (superoxide dismutase 2)
- SOD3 (superoxide dismutase 3)

Gene set: removal of superoxide radicals
Any process involved in removing superoxide radicals (O2-) from a cell or organism, e.g. by conversion to dioxygen (O2) and hydrogen peroxide (H2O2). (Gene Ontology, GO_0019430)
Link: http://amigo.geneontology.org/amigo/term/GO:0019430
